# 15947096-TableS1b

Organism: Homo sapiens
Source: Harmonizome dataset GeneSigDB Published Gene Signatures
Set type: PubMedID
Association: gene-PubMedID associations by PubMedID of publication reporting gene signature
Measurement: association by data aggregation

Genes (72):
LCN2, RAG2, RGS2, MPEG1, TFRC, MAN2B1, BCL6, UBA3, C3, NR2F6, TYROBP, MMP8, XRCC6, ARPC4, FPR3, ANXA10, DNTT, EVI2A, KHDRBS1, CAMP, SDC2, MMP9, PRG2, FLNA, IFITM3,
MYO1F, IL18, MYB, AMPD2, ING4, DCK, LYST, CD79A, PTPRE, OSTF1, ATP1B2, CCR8, STC2, CXCL9, SAT1, ENO2, PTPRC, NPM1, MAPK13, NF1, FN1, ARHGDIB, ART5, CNN2, IQGAP1,
SMO, CD36, FPR2, LTA4H, CTSH, ITGB2, ANXA2, MADCAM1, ANXA1, GSR, ACOD1, CXCR2, MAX, FOS, LMNA, LGALS3, PTGER4, LILRB3, CD9, EZH2, FXYD5, CD52

Study: PMID:15947096
Link: http://genesigdb.org/genesigdb/signaturedetail.jsp?signatureId=15947096-TableS1b
